MLANA (Homo sapiens): relations recorded in curated interaction databases

MLANA interacts with EPN2 (IntAct/BioGRID) [PMID 32296183]; GPR143 (IntAct) [PMID 19717472]; ITCH (IntAct/BioGRID) [PMID 15703212, 20491914, 37219487]; NEDD4 (IntAct/BioGRID) [PMID 15703212, 20491914, 37219487]; STXBP5L (BioGRID) [PMID 25002582]; YAP1 (IntAct) [PMID 37219487].